sinoatrial node cell development
Mus musculus, Gene Ontology annotations

The process whose specific outcome is the progression of a sinoatrial (SA) node cell over time, from its formation to the mature state. SA node cells are pacemaker cells that are found in the sinoatrial node.

Identifier: GO:0060931
Synonyms: SA node cell development; SAN cell development
Parent terms: is a cardiac pacemaker cell development; part of sinoatrial node cell differentiation
Aspect: biological process
Evidence codes: IEA electronic annotation; IMP mutant phenotype; ISO sequence orthology

Genes annotated directly (6):
- Shox2 (SHOX homeobox 2): involved in, IMP PMID:21640717
- Tbx3 (T-box 3): acts upstream of or within, IMP (results in development of heart) PMID:19096026 | involved in, IEA; ISO
- Popdc2 (popeye domain containing 2): acts upstream of or within, IMP PMID:22354168
- Popdc1 (popeye domain cAMP effector 1): acts upstream of or within, IMP PMID:22354168
- Isl1 (ISL1 transcription factor, LIM/homeodomain): involved in, IMP PMID:26193633
- Tbx18 (T-box18): involved in, ISO
